microRNA set: 1700028I16Rik
Species: Mus musculus
Database: miEAA, NPInter mature

microRNAs (1):
mmu-miR-6240
